GO term: regulation of DNA repair
Species: Candida dubliniensis CD36
Database: Gene Ontology annotations
Description: Any process that modulates the frequency, rate or extent of DNA repair.
Identifier: GO:0006282
Parent terms: is a regulation of DNA metabolic process; is a regulation of cellular response to stress
Regulates: regulates DNA repair
Child terms with annotated genes: positive regulation of DNA repair (2)
Aspect: biological process
Evidence codes: IEA electronic annotation

Genes annotated directly (2):
- HRR25 (serine/threonine protein kinase): acts upstream of or within, IEA
- HST3 (NAD-dependent histone deacetylase): acts upstream of or within, IEA

Further genes annotated to more specific terms (2):
CDC7 DBF4
